DGKA (Homo sapiens): relations recorded in MSigDB transcription factor motif sets

DGKA has its expression controlled by CEBPG; ELK1; ETS1; ETS2; ETV7; FOXO4; GABPA; GABPB2; GATA4; HNF1A; IRF1; IRF8; JUN; KAT2B; LEF1; RUNX1; SOX9; SP1; STAT1; STAT2; STAT5A; STAT5B; TCF3; TP53; ZEB1.
DGKA has its expression controlled by ZNF384.